response to luteinizing hormone (GO:0034699)
Homo sapiens, miEAA, GO Annotations indirect mature

microRNAs (67):
- hsa-miR-3681-3p
- hsa-miR-15b-5p
- hsa-miR-548x-3p
- hsa-miR-103a-3p
- hsa-miR-186-5p
- hsa-miR-6769b-3p
- hsa-miR-6838-5p
- hsa-let-7a-5p
- hsa-miR-195-5p
- hsa-let-7g-5p
- hsa-miR-548j-3p
- hsa-miR-6873-3p
- hsa-miR-4310
- hsa-miR-6780a-3p
- hsa-miR-7110-3p
- hsa-miR-4458
- hsa-let-7b-5p
- hsa-miR-7111-3p
- hsa-miR-128-3p
- hsa-miR-27b-3p
- hsa-miR-6881-3p
- hsa-miR-27a-3p
- hsa-miR-6817-3p
- hsa-miR-101-3p
- hsa-miR-193b-3p
- hsa-miR-497-5p
- hsa-miR-541-5p
- hsa-miR-130b-5p
- hsa-miR-218-5p
- hsa-miR-4753-3p
- hsa-miR-107
- hsa-miR-181a-5p
- hsa-miR-582-5p
- hsa-miR-98-5p
- hsa-miR-196b-5p
- hsa-miR-6715a-3p
- hsa-let-7f-5p
- hsa-miR-15a-5p
- hsa-miR-3183
- hsa-miR-548ah-3p
- hsa-miR-21-5p
- hsa-miR-4638-3p
- hsa-miR-548ae-3p
- hsa-miR-513a-5p
- hsa-miR-16-5p
- hsa-miR-202-3p
- hsa-miR-330-3p
- hsa-miR-424-5p
- hsa-miR-216a-3p
- hsa-miR-369-5p
- hsa-let-7d-5p
- hsa-miR-548aq-3p
- hsa-let-7e-5p
- hsa-miR-3690
- hsa-miR-136-3p
- hsa-miR-144-3p
- hsa-miR-548aj-3p
- hsa-miR-1238-3p
- hsa-miR-4500
- hsa-miR-548am-3p
- hsa-miR-670-3p
- hsa-let-7c-5p
- hsa-let-7i-5p
- hsa-miR-196a-5p
- hsa-miR-382-3p
- hsa-miR-4723-3p
- hsa-miR-7157-5p
